Organism: Xenopus laevis
Source: Alliance of Genome Resources disease annotations
Evidence codes: IEA electronic annotation

Associated genes (2):
- smpx.L: implicated via orthology, IEA based on SMPX (Hsa)
- smpx.S: implicated via orthology, IEA based on SMPX (Hsa)

Disease: X-linked deafness 4
An X-linked nonsyndromic deafness characterized by progressive hearing loss with postlingual onset and earlier onset in males compared to females that has material basis in mutation in the SMPX gene on chromosome Xp22.12.
Identifier: DOID:0111735
Synonyms: Deafness, Nonsyndromic Sensorineural Progressive 6; DFN6; DFNX4; HEARING LOSS, X-LINKED 4; progressive X-linked deafness 6
Parent terms: is a X-linked nonsyndromic deafness
